Organism: Rattus norvegicus
Source: miEAA, GO Annotations indirect mature

microRNAs (3):
rno-miR-18a-5p, rno-let-7a-5p, rno-miR-542-3p

microRNA set: cellular response to lectin (GO:1990858)
